male reproductive system
Homo sapiens, Harmonizome dataset TISSUES Experimental Tissue Protein Expression Evidence Scores

The internal and external reproductive organs in the male. (BRENDA Tissue and Enzyme Source Ontology, BTO_0000082)

Set type: tissue
Association: protein-tissue associations by integrating evidence from experimental studies
Measurement: association by data aggregation

Genes (1644):
EEF1A1, NRIP1, VHL, HSPG2, COL12A1, FLNB, FLNC, ITIH1, NKTR, GPI, NHERF4, NFE2L1, RPS6KC1, AHNAK2, MYH9, CFD, ABCE1, VMP1, ERGIC1, CALM2, CALM3, CALM1, DMRTB1, MSMB, MYDGF,
CHMP5, LPCAT3, TAGLN, SEC61A1, NPC2, DAG1, KDM1A, BTG1, GGA1, PSMB1, SELENOF, DENND2B, STS, HOXB13, RPL12, IFT88, MTCH2, MTCH1, DRC7, SMPD4, ENO1, MCL1, ODC1, FBXO15, PLA2G6,
GHITM, MAP1B, MAP1S, RPL18A, EPB41L2, WNT2, PCNA, PCNP, ILF3, ILF2, PPT1, G3BP1, DYNC1I2, LAMB2, ADSS2, SAMD4A, SAMD4B, JPT2, CDC42EP4, ABI1, NUCKS1, XRCC5, XRCC6, ELAC2, FTL,
LHPP, SERPINB6, KLHDC2, KLHDC3, HLA-B, MMS19, ZNF410, ACTN1, ACTN4, EZR, RAB6A, GDI2, GDI1, SERF2, PDXK, IQCN, KLHL10, AZIN1, LGMN, ADIPOR1, KCTD19, TUBA1C, TUBA1B, TUBA1A, POMT1,
NPLOC4, EDC3, EXOSC10, MOB4, CALR, CALU, DHX29, NUP62, NFYC, DCN, PPP6C, INTS11, RFPL4A, CALCOCO2, CD24, ISYNA1, SMARCC1, SLC38A2, YBX1, YBX3, YBX2, NCOA4, IDI1, UBA52, HNRNPA3,
HNRNPA1, HSPD1, TPI1, CTSA, CTSB, UBA1, GLUL, GNS, NT5C1B, IP6K2, ACOT13, RPGRIP1, NACA, USP10, USP11, UBAC2, SUPT5H, FXR1, RHBDD2, CHCHD2, RPL7A, NUDC, STRAP, SIGLEC14, KIFC3,
CNBP, YWHAQ, YWHAB, YWHAE, DOCK9, ACSBG2, RPSA2, PPIF, PPIA, NAA50, RRM2, RRM1, SRSF11, SRSF10, DCTN2, DCTN1, DCTN4, RPS4Y1, ITGB1, RAN, HNRNPR, HNRNPL, SNRNP200, PRR30, YY1AP1,
HLA-DQA1, XBP1, C2orf42, RELA, KLK2, KLK3, FDFT1, TEX10, GLO1, CARHSP1, TTC12, TP53I11, COL1A2, WAPL, WBP2, WBP1, COL6A2, MORF4, PCM1, DDX24, BAP1, SHARPIN, ZCCHC17, CHKB, MAPK1IP1L,
DST, CAPZA1, TRPC4AP, RPL37A, AP2B1, SH3GLB2, CHERP, FOS, KRT6A, AEBP1, LTA4H, MROH7, SOD1, VWA1, ISLR, NUP155, SERPINA3, SERPINA4, SERPINA5, COX6C, BUB1, BUB3, NUPR1, NASP, CLDND1,
RIC8A, PHF8, PHF7, RPS26, RPS27, RPS24, RPS25, RPS23, RPS20, RPS21, RPS28, RPS29, CHMP1A, PREB, TMBIM6, TMBIM1, GLG1, ODF2, KIAA2013, TMSB4X, CDKN3, WDR6, WDR1, IRGC, PEBP1,
CBX3, ERCC3, PFKP, PFKM, PFKL, SSR1, SSR2, SSR3, HM13, PGK2, PGK1, OXA1L, CHURC1, CKAP2, CKAP5, PCMT1, OS9, DNAAF8, TMED4, TMED2, HNRNPU, HNRNPK, FASN, HNRNPC, HNRNPF,
SPATA6, SPATA4, GTF3C5, CD99L2, GART, GARS1, EWSR1, SERINC1, SERINC3, PINK1, OTUB1, DCAF6, DCAF5, OAZ2, OAZ3, OAZ1, EEF1G, EEF1D, RPL8, RPL9, RPL6, RPL4, RPL5, RPL3, SCD,
TMEM69, ITM2C, RPL7, PRM1, PRM2, PDXDC1, MIEF1, IGHG1, WDR46, WDR48, C5orf24, MKRN1, MKRN2, PBK, ITM2B, PCYT2, PHGDH, PTGES3, MTREX, DNAJC19, NUP214, TPGS2, NUP210, KIAA0319L, ECH1,
RNFT1, DGCR2, MTFR1, HSPA1A, LAPTM4A, LAPTM4B, ESYT1, GPBP1, MAT2A, RACK1, FHL1, FTH1, BSCL2, UBQLN1, HSD17B12, FLNA, PRKCSH, PSMD8, PSMD1, PSMD3, PSMD2, COPS7B, DKK3, YEATS2, TUBB,
HDAC6, PI4KAP2, HDHD5, CTNNA1, RSL1D1, PTTG1IP, UBE2L3, PLAT, ZC3H14, DHX9, NUP98, GRINA, NUP93, B2M, PSAP, LRPAP1, CNTF, SYPL1, RFX4, APP, RFX2, IGFBP7, IGFBP5, TXNIP, CLIC4,
CLIC1, AP2A2, BRDT, BRD8, BRD2, SUPT20H, ANKLE2, SRRM2, ARHGAP28, MFGE8, OGDH, SEMG1, SEMG2, DAZL, H3-3B, H3-3A, CSNK1A1, RAP1B, LDLR, TFG, LRRC41, ATP6V0A1, ATP5F1A, MATN2, LMNA,
FOXH1, KRT8, SPTBN1, REC8, PHC2, H2AZ1, H2AJ, POLDIP3, YTHDF2, GLB1, UBE2D3, SAP130, APOE, VCF1, PREPL, MBOAT2, MBOAT7, CDCA7L, MORC2, LGALS3BP, NEK4, AURKC, ACADVL, SKAP2, MRPS27,
ZHX3, FBXL5, DES, ACE, ATP5F1B, CLPB, NHERF1, KRT19, KRT18, NBPF1, TM9SF4, TM9SF2, ARIH2, CMTM2, CMTM3, GNG2, FUS, IGHV1-69, HSF1, KPNA6, KPNA2, PPP2R1B, ZMYND12, ZMYND10, PBXIP1,
BOLL, PEDS1, TAF7, HDLBP, KARS1, PRNP, TMEM59, ACLY, LSS, EIF4E2, ACTR1A, CREM, AIDA, TMSB10, QSOX1, TRIM28, GNPAT, BAG6, BAG5, ATXN10, TMPO, NAP1L1, NAP1L4, CANX, ABHD2,
USO1, PSPC1, PTPA, PTGDS, ARPC4, ANKRD36, PRAME, BCKDK, EXOSC3, SKP1, SUN1, USP22, MAEA, MAEL, AHCY, TIMP2, DDX4, DDX5, DDX1, HLA-C, IPO4, IPO5, FADS1, FADS2, PLOD1,
RAD21, CEP70, TSN, SMG9, SF1, DDX39A, ACTB, STARD10, NOP56, MMP2, USP34, SHMT2, UBAP2L, SUPT7L, JUN, WARS1, CTNND1, PIN1, NPAS2, MAN2B1, FSTL1, DPY19L2P2, UBB, UBC, NBR1,
CASC3, TMX4, DAZAP2, TNFRSF10B, NUP88, OGA, PKM, LAMP2, ASAH1, NONO, PARP1, EIF3C, EIF3D, BNIP3L, PTBP1, TICAM2, ARL6IP5, ARL6IP1, MYCBPAP, SEC31A, ANKRD7, LONP1, SQLE, NDUFAF3, PRKAR1A,
TKT, NDFIP1, LY6G5B, BTF3, AGBL5, PSMA2, AKAP8L, PSMA4, AGPAT5, EIF3CL, UBR4, CCNY, CCNI, NCKAP1, UAP1, PIAS4, SDHA, SDHD, SMG7, CAPZB, HMGB1, GEMIN4, TGM2, TGM4, EIF3I,
EIF3L, EIF3M, EIF3B, EIF3E, EIF3F, DNAJB1, DNAJB6, SAE1, PPP1R3E, RBM8A, TMSB15A, ANXA2, ANXA6, MEST, M6PR, PMS2, NXF1, NXF3, PGM1, RPL35A, VPS35, PXN, TARDBP, RIOK3, PFN1,
HYOU1, GATC, CALD1, SYMPK, PPP6R2, NPEPPS, RAB7A, HNRNPH1, HNRNPUL1, PAIP2, DCAF12, UROD, KLHL21, EI24, PRCC, SPIN1, LPP, GLE1, JAM3, GALNT2, COPB1, COPB2, GLB1L, SNX17, SMTN,
TMEM87A, NEFL, SPINT2, MMADHC, EEF1B2, LCA5L, PLS3, HACL1, XPO1, SESN1, SPARC, CIRBP, TBL2, DBI, RUSF1, PRDX6, PRDX3, PRDX2, PRDX1, ZC2HC1C, DEF8, SORD, CSNK2B, ALDH1A1, ALDH1A2,
GPRC5B, RHOC, RHOA, HIGD1A, POLR1B, SPDEF, CTTN, EIF2S3, ENG, SET, SUGP2, SUGP1, TMED10, FARSB, PITRM1, RNASE1, CCDC86, ACRBP, TOMM20, TOP2B, TOP2A, RPL37, NUMA1, RPL31, CNDP2,
EMC1, BSDC1, EXOC5, CENPT, NET1, DHX30, HACD3, PHB1, KANSL3, RBM39, RFPL3S, SPAG6, P4HB, SPAG5, STEAP2, GABARAP, HARBI1, SPON2, RNF38, INTS7, INTS6, TPP1, MYL6, MYL9, MYLK,
YME1L1, GORASP2, SURF4, STK31, DNAAF3, CLEC16A, ASNS, MAP2K2, SCAP, ATP5MC2, PSMF1, CSNK2A1, LDHC, KDM5B, IFT122, PRPS1, ATP2A2, GRN, RETREG1, RETREG2, ATP1A1, ATG4B, HMG20A, MLF1, API5,
VCL, VCP, TUBG1, CLCN7, DNAJA1, RNF138, MYO1C, ZFAND6, ZFAND5, ZFAND4, ZFAND3, CHD4, CAP1, TTC3, POLRMT, ZFP36L1, ADH5, CORO7, BCAT1, HSP90B1, PPP1R7, PPP1R2, CMTR1, HLA-DRB1, DDX23,
DDX20, STOML2, GNAS, PTCD3, AGFG2, SLC44A2, C1S, TPX2, RNF4, ACTR3, CBY2, GDE1, HIPK1, NAPA, LARP1, TMEM123, EIF1, SINHCAF, ZNF692, COPZ1, RUVBL2, RPS3A, DRG1, TCP11, KIF2C,
KIF2B, KIF22, TFRC, INSIG1, PLK1, MAGED1, MAGED2, TRIM41, NRDC, DDOST, HMGN2, HMGN1, EFTUD2, CPSF3, DBF4, NISCH, MDM2, CSNK1D, G6PD, SERPINF1, VPS26A, SREBF1, WSB1, GANAB, ZWILCH,
RAB2A, ACTL7A, ETNK2, SFMBT1, STRADA, SHISA5, TMEM214, TMEM219, TPM3, TPM2, TPM1, FBXW5, CCT6A, CCT6B, CANT1, KAT7, GAPDH, SLC3A2, MS4A14, FSCN3, FSCN1, VARS1, RDH11, MBTPS1, EIF4G2,
EIF4G1, TACC2, ADRM1, RPL38, RPL39, RPL34, RPL35, RPL32, RPL30, ATF4, PLPP3, PLPP1, SDF4, SAMM50, GFPT1, SLC2A14, RPL23A, BSG, GSG1, SARS1, HERPUD1, TRA2B, TSC22D1, AMD1, IARS1,
FGFR1, COXFA4, NDUFA5, EIF5, EIF6, NT5C2, MEA1, C16orf82, CSE1L, MARCKSL1, UNC45A, FHL5, SLC39A1, PRMT2IP, RBM6, RBM5, RBM4, RBMX, FBLN2, FBLN1, VRK3, HSPH1, PLEKHB2, WASF1, WASF2,
YWHAZ, ADAD1, FLII, POC5, SHCBP1L, WLS, CCT8, CCT2, CCT3, CCT7, CCT4, CCT5, STAG3, UBE2V2, CTNNB1, WNK1, RPL27A, PGAM1, HMGA1, MLEC, RAF1, RPL13A, LRPPRC, STAU1, CDC42,
LARS1, RPLP2, RPLP1, RPLP0, KTN1, SLC16A1, HIF1A, DDR1, LRCH4, TMEM266, PEX19, FASTKD4, DCUN1D1, HADHB, HADHA, AP1M1, TKTL1, TKTL2, AFAP1, LUC7L2, MATR3, ATG13, MCM7, MCM6, MCM5,
MCM4, MCM2, SQSTM1, CABS1, SLC25A44, FDXR, ZNF816, CRISP2, RNPS1, DYNC1H1, MFF, MDH2, AKT1, G3BP2, SERPINE2, TNNT2, CAPNS1, C11orf58, TM4SF1, SLC25A3, RTN4, KPNB1, RTN3, HUWE1, RAB18,
RAB10, RAB14, TMEM248, FOXA1, PCLAF, SEC23B, SON, GAA, UGP2, NECTIN2, ATG9A, EHD1, PDIA6, PDIA4, PDIA3, CD164, TTC21A, WHRN, DDX41, CROCC, PRMT5, HMGCR, PLIN3, NEK10, TRIM33,
TRIM36, ADO, MOV10, CELF1, DDB1, FUCA1, GNL3, MTDH, H1-10, CLU, LMAN2, ACTG1, ACTG2, SNORA29, ZNF207, IDH1, RPS15A, QARS, RNH1, ARFGAP2, SACK1H, NPM1, PPP3R2, SCCPDH, SERP1,
PAICS, IMPDH2, JAG1, QRICH1, TERF2IP, MYO3A, RPL41, KEAP1, CUL4B, IMMT, MAPRE1, RNF216, MED24, SEPTIN9, SEPTIN7, SEPTIN6, SEPTIN2, YARS1, SARAF, RAE1, KDELR2, INTS15, ST13, NELL2, WIPI2,
CSRP1, RBM12, MVP, ZC3H11A, CYB5R3, BCAR1, CD99, ABCC4, GOLGA7, DNM2, TRAP1, ZNF281, LDHA, LDHB, CFL1, DNM1L, SERPINH1, RNF10, TMEM212, IPO13, UQCRC2, TUFM, PSMA6, NDRG1, SRSF5,
SRSF7, SRSF1, SRSF3, SRSF2, CISD1, ZNF587, ZER1, TSSK6, SF3B3, PIGT, SAP18, SWT1, PTOV1, AKAP1, AKAP3, CETN3, CDK5RAP3, PMPCB, ATP6V1B2, NUCLEOLIN, GUK1, NCSTN, SHC1, SMPDL3A, BCAP29,
RPL36A, SPDYE3, CLTC, NKX3-1, SNRPN, DNAI1, EEF2, IFITM2, ARFGAP3, ARFGAP1, COX7A2, RTCB, FAM170A, RAB4B, ATP6AP1, ATP6AP2, RBBP7, RBBP4, NARS1, NARF, GSPT1, TOLLIP, PPP2R5C, COX7C, CCIN,
SAXO1, TMEM97, GNAI2, GNAI3, RPS13, RPS12, RPS11, RPS10, RPS17, RPS16, RPS15, RPS14, RPS19, RPS18, MAP1LC3B, EIF4A1, EIF4A2, TLE4, C5orf58, LRWD1, MBD1, MBD3, TUBA3C, TUBA3D, RAB11A,
CLDN4, MRFAP1, DHCR24, PARK7, GUSB, TNFRSF1A, VIM, AP2M1, DAP, GAPDHS, BBS1, CSDE1, VPS35L, ARF3, ARF1, ARF4, RAB11FIP5, CD46, PAK4, PAK6, MFSD2A, CLGN, SMARCA4, SMARCA5, OLA1,
COL6A3, CKB, CUL1, ANXA11, APMAP, CIAPIN1, HSP90AB1, PA2G4, POLR2E, POLR2B, TMEM230, ANKHD1, WASHC1, SUMO1, TMCO1, SUMO2, RNF40, SGK1, ACP2, ACP3, MIR1244-1, VAT1, SCYL1, PRKCA, RER1,
MUL1, ZNF574, RPL14, RPL15, TOMM34, RPL17, RPL10, RPL11, RPL13, RPL18, RPL19, MORF4L2, SAT1, DTX2, OXR1, NSF, UBXN4, ADGRG1, SYVN1, AMZ2, MYH10, MYH11, PPP2R1A, LEF1, PGD,
IVNS1ABP, SF3A1, SF3A3, RANBP3, CAPRIN1, A2M, FAU, HNRNPA2B1, OAT, COG8, COG4, PCBP2, PCBP1, C1QL3, TRMT1, MARS1, SPARCL1, CNOT1, MYO6, GNPDA1, LEPROTL1, STK25, PIWIL2, PIWIL1, SPDYA,
TCF25, NELFCD, ATP5PB, PSME3, TAGLN2, NUP58, DHCR7, GSN, PABPC1, NFATC3, SERBP1, CABYR, RSL24D1, RBM42, PPM1G, CS, RMND5B, PPP1CB, PPP1CC, SRP9, NUCB1, PPP2CA, DDX17, DDX18, HSBP1,
COPA, GPR137, ATF7IP, PNPLA6, WBP11, NPIPB3, SLC35A4, SLC35A2, FYTTD1, TNPO1, ACE2, NCAPD2, LTF, ARL8B, GYG1, ANKRD13A, SLC41A3, CNTN1, TXNRD1, MCM3, COASY, FBXO21, IQGAP2, CST3, ATP6V1G1,
HSD11B1L, CYCS, DDX3X, DDX3Y, MRPS35, ALDH9A1, RPS27A, LAMA3, LAMA5, MAGI1, GPBP1L1, SPATA20, TSPAN3, TSPAN6, AP1G1, HSP90AA1, SCP2, DOK7, PDCD6IP, ACTL6A, HSPA2, HSPA5, HSPA9, HSPA8, HNRNPDL,
SRPK1, RPN1, RPN2, DMAC2, ZNF600, RPS4X, PAPOLA, CYP51A1, SLC25A6, SLC25A5, MED26, RPS7, RPS6, RPS5, RPS3, RPS2, VDAC2, RPS9, RPS8, RPSA, RPL29, RPL28, RPL24, RPL27, RPL26,
RPL21, RPL23, RPL22, ACSL3, ACSL1, TRIM37, TPP2, NEURL1, TMPRSS2, GTF2I, ASH2L, CCNL2, SLC2A5, SLC2A3, SLC2A1, SF3B2, CNIH1, MCRIP2, ADD3, ADD1, IK, GOT2, STMN1, ELOVL5, SUMO3,
ACTA2, SPCS1, PEA15, MGAT4B, BZW1, GMCL1, TPT1, PIP5K1A, APLP2, GK2, CAPN2, TBC1D3P2, POMGNT1, TKFC, DPY19L2, FKBP8, MAN2C1, SNU13, GPX4, ROPN1B, ROPN1L, YIPF2, LRRC75A, YPEL5, EIF4E,
EIF4B, SND1, RPL10A, USP1, USP2, USP7, BGN, APH1B, STAT1, ALDOA, FAAH, KRABD1, SNHG32, SELENOT, ATRN, ITGA3, ITGA5, ITGA6, CRTAP, ADPGK, CFI, AAAS, SIDT2, PRKAR2A, MAGT1,
PHACTR4, TIMM44, ERGIC3, DLGAP4, DLGAP5, CAMKK2, CHMP3, RPL36AL, CHMP7, JPT1, ENTPD6, LRRC27, LRRC20, CFAP210, PDK2, ALPL, GOLGA8F, GOLGA8A, PTPMT1, ATP5F1C, RAB3GAP1, SGSM3, GGA3, GGA2, PSMB7,
PSMB5, PSMB4, PSMB2, LMBR1L, CIBAR1, SYCE1, PHAX, ZPBP, SLC17A5, ST7, PPP3CC, GPATCH2, NBL1, TTC29, IFT56, ENO4, SORBS1, SORBS2, FKBP10, BCLAF1, FKBP1A, EPB41L3, EPB41L5, ACSS2, ACSS1,
PACRG, UFD1, SAFB, NGLY1, LMX1A, ADAM15, HAGH, DCAF1, CDC37, CCNA1, PPP1R13B, ATP7A, MGA, MGP, GAS2L1, CDC42EP3, ABI2, TIMP1, MEIS2, OPTN, ACACB, ZDHHC3, CYFIP1, NUP188, GLT8D1,
EXD2, ELP3, ELP2, SPATA16, SPATA18, CITED1, HLA-A, BEX3, ABLIM1, RAB6B, SPART, HGSNAT, TRMT112, MPC2, SYNCRIP, ALG8, ALG1, INSL3, FECH, KLHL12, KLHL17, MEAF6, NOTCH2, GPHRB, ADIPOR2,
MARK3, TPD52L2, TPD52L3, WDR11, USP9X, CATSPERE, PLOD3, APEH, KCTD10, SLC25A37, SLC25A39, EEIG1, PCID2, STOM, SSRP1, ALDH3A2, ANAPC5, PSMD11, PSMD10, PSMD13, RTF2, LOXHD1, CEP43, CHPF, ZFHX4,
DHX40, PFN2, PPA1, SSX2IP, DCXR, CCNI2, CYTH2, PAM, ARCN1, TLE5, HSPA4L, PDHA1, LYPD4, CALCOCO1, RGS5, LSM4, MARCHF10, PLCD1, SOS1, FAM27C, GTF2H1, COX7A2L, SLC38A7, SLC38A1, SLC38A9,
STIP1, POM121L4P, CDIPT, NCOA1, UBXN11, POTEM, DAW1, TYMS, WWP2, WWP1, CTSD, CTSF, AFF4, PDPN, PDPR, TMEM94, UBA2, PWP2, PENK, JARID2, IP6K1, GOLGA8DP, NR5A1, CACTIN-AS1, SYNGR2,
USP16, USP14, INPP1, CRKL, ZNF512, TSPYL6, TSPYL2, GSTA1, DYNLT1, RNF207, SYNPO2, ETFRF1, SPMIP4, PLD3, SCNN1A, TSLIG3A, SMIM14, RUSC1, PPIB, KBTBD4, RBM23, ARL1, TSR1, RWDD2B, GFM1,
GFM2, SLC4A4, SLC4A2, DCTN5, PLCL2, EXT2, MAP3K20, RNASEH2C, AHI1, C1QBP, RAD54L, ABCB6, HERC2, PRR35, MKNK2, MKNK1, OSBP2, STIM1, TBCCD1, MAP4, CAMLG, TOM1L2, ANKMY1, HK2, HK1,
PDHB, AARS1, PEF1, PPHLN1, RRN3P2, GDAP2, TUG1, UBTF, CDCA8, CRISPLD2, UBE2R2, COPS8, COPS2, COPS3, COPS4, COPS5, IGF2, ZNF337, FAM168B
